Disease: Carpenter syndrome
Species: Homo sapiens
Database: GenCC gene-disease validity submissions
Identifier: MONDO:0019012

Genes (2):
- MEGF8 (multiple EGF like domains 8): supportive (autosomal recessive, Orphanet) PMID:23063620
- RAB23 (RAB23, member RAS oncogene family): supportive (autosomal recessive, Orphanet) PMID:17503333 PMID:21412941
